Gene set: Glycosyl transferase, family 14
Species: Homo sapiens
Database: Harmonizome dataset InterPro Predicted Protein Domain Annotations
Link: https://www.ebi.ac.uk/interpro/entry/IPR003406
Set type: protein domain
Association: protein-protein domain associations by sequence similarity to domain signatures
Measurement: association by computational motif search

Genes (7):
- XYLT2 (xylosyltransferase 2)
- GCNT7 (glucosaminyl (N-acetyl) transferase family member 7)
- GCNT1 (glucosaminyl (N-acetyl) transferase 1)
- XYLT1 (xylosyltransferase 1)
- GCNT3 (glucosaminyl (N-acetyl) transferase 3, mucin type)
- GCNT4 (glucosaminyl (N-acetyl) transferase 4)
- GCNT2 (glucosaminyl (N-acetyl) transferase 2 (I blood group))
